ammonia-lyase activity
Gallus gallus, Gene Ontology annotations

Catalysis of the release of ammonia by the cleavage of a carbon-nitrogen bond or the reverse reaction with ammonia as a substrate.

Identifier: GO:0016841
Parent terms: is a carbon-nitrogen lyase activity
Child terms with annotated genes: L-serine ammonia-lyase activity (3); histidine ammonia-lyase activity (1); threonine deaminase activity (2); D-serine ammonia-lyase activity (2); formimidoyltetrahydrofolate cyclodeaminase activity (1)
Aspect: molecular function
Evidence codes: IEA electronic annotation

Genes annotated directly (1):
- HAL (histidine ammonia-lyase): enables, IEA

Further genes annotated to more specific terms (5):
CHDSD, FTCD, SDSL, SRR, SRRL
